PMC7809491-41598 2020 80263 MOESM3 ESM.xlsx-dn Cystic Vs Solid-Cystic Vs Solid Down-Regulated Genes
Homo sapiens, Enrichr library Rummagene signatures

Study: PMC7809491
Set type: gene sets mined from supplementary tables of open-access papers
Resource: https://rummagene.com/

Labelled down (1135):
CCSAP, HID1, NOVA1, RIT2, RAP1GAP2, SNX30, POLB, FBXO2, NOMO2, DHDDS, CIART, KIF26B, KRT33A, SSX2IP, CELSR3, CCDC177, KCNA1, SPOCK2, BUB1B-PAK6, NCDN, MFN1, ANK1, PPA1, GABBR2, MZT2B,
FGFR4, PIRT, FSTL5, BSN, KLHL26, ACKR2, SLC25A22, SCN2A, UBTD2, CAMK2D, SLC1A2, TPRN, OTULINL, USP27X, DIO2, CALN1, PTPRN, AKT2, RALGDS, PIK3CB, PCBP4, LRRC4B, SRGAP2, ANK2, CDC42BPG,
PLA2G4B, ETNPPL, CH25H, SP140L, BCL6, STMN4, LETM2, PLEKHA6, TIMP4, CEP170, FNDC5, APBA1, NTM, ADGRV1, TLE2, TMEM175, FAM156B, DNM1, GABRB2, FAM107A, MCRIP2, CDH22, MAP2K4, DGKG, SELENOO,
FAM50B, PPP1R3F, FAM156A, MOAP1, INPP5J, VPS53, TSPYL2, ST18, TULP4, YPEL4, TRMT11, MAP1A, CADM3, NISCH, ROPN1, CRTC1, TRIM2, SNN, PREPL, DCLK1, ZBTB18, OPRL1, GLS2, THRA, RAB11FIP4,
HEPACAM, LGI4, KIF3C, NDRG2, IL1B, KBTBD12, CCDC110, NXNL2, PRNP, TMEM132E, RNF182, EVI5L, ZNF704, KCTD6, CDH3, GARIN1B, RARRES1, DNAJA4, IL17D, STMN3, GCAT, PGP, EXPH5, KCNJ3, ANKRD27,
SYCE3, ZIC2, SERINC1, RSRC1, SPRY2, ARHGAP39, CDR2L, CCNJL, MEIG1, PLA2G5, BCAN, RIMS2, STX1A, SCGN, FOXN3, MX1, ACOT1, CPLX3, H2BC18, ASIC2, LSM14B, HES7, TMEM170B, GNAZ, CALB2,
SLC32A1, SMARCD2, SLC68A1, PCSK1N, EID2B, CDH2, FGF22, PPM1H, SBK1, AHNAK2, APBB1, MAPK8IP3, NCOA2, STXBP5L, SLC26A5, SEPTIN6, TPPP, TSPYL1, TSPAN9, PATJ, BEX2, RAMP1, LIMA1, TTYH1, PVALB,
BRSK2, REEP2, SLC29A2, CABLES2, CA10, CES4A, TBC1D16, RNF112, ALDH1A1, GNA11, KCNJ12, SNAP91, ADGRB3, CAMSAP1, CLIP1, WASF3, ELK1, GAS7, TSGA10, PLK5, THUMPD2, IGSF21, PYGB, TRIM50, SYNDIG1,
LAMP5, RABL6, SCAMP5, GRIA1, GABRB3, PIANP, TUBB4A, PRKCG, LRRC37A3, ADD2, KCND2, RHBG, VSIG10L, CAMKK2, ULK3, PDIA2, SP140, ARHGEF4, PRKAR1B, DNAJC12, KCNAB2, AQP7, LRFN1, PEG3, SCN2B,
KAZN, TSPAN7, CPEB1, PAIP2B, PSD3, GPRIN1, ACHE, BRSK1, ATP6V1A, CEND1, IL4I1, REV1, SHISAL1, HPCAL1, CELF5, C2CD5, DGKQ, MPP2, DZIP3, AP3B2, AQP7P3, TSPAN11, PTCHD1, GDAP1L1, ADRA1A,
KLC2, OGDHL, DOK7, ATP8B2, PNOC, TMEM151B, EPHA7, FRMPD3, PROZ, RIMS3, PPP3R1, LGR4, TUBB2A, CHN2, DTNA, SHISA6, ALAS1, HACD2, ARFGEF3, HMGCR, ERRFI1, COL13A1, SERF1B, SIDT1, CNTN6,
C1QL1, AMPH, CFAP45, NECAP1, NIPSNAP1, LIMK1, ATP6V0E2, SLC17A7, NRCAM, HIPK1, PC, TTLL12, CARD19, TRIM7, SLC25A18, RRAGD, TMEM240, SEPTIN3, NRXN2, ROGDI, INPP5F, KIAA1549L, MGLL, YWHAG, CACNA1E,
KCNN1, SNCB, CDON, PKNOX2, ATP6V1B2, CNKSR1, CAMKK1, SLC4A10, KIF21B, PELI2, IGIP, AQP4, CDK16, NCAM1, CBS, TMEM52B, SLC38A1, CHAMP1, ALOX5, MYOT, DLG1, L3MBTL1, TEF, SYT1, TMEM179,
TGM1, TRMT9B, GLUL, ARPP21, IL16, NPTN, PIM2, SCG5, HMGA1, ANK3, TAGLN3, ROBO2, GABARAPL3, TRIM3, TBC1D9, PTK2B, RASGRF1, CRAMP1, ZFHX2, LYNX1, SCN3B, DEF8, ACSF2, DCXR, ATP1A3,
FCHO1, UBASH3B, BCL9, UNCX, AGT, SCG2, LYNX1-SLURP2, CLCN4, PAK6, SLC1A6, BEX4, SERPINE2, MIEF2, PLCXD3, HMGCS1, ZNF318, NIPAL3, GABRA2, PRR35, ETV1, SPTBN2, ATP7B, TSPOAP1, MAP7, HACE1,
DIRAS2, ALDH1L1, PRAG1, SLC25A23, TSPYL4, IGFBPL1, PCK1, AMER2, TEX2, PDK2, PACSIN1, PRKCE, CSDC2, FOXRED2, TRANK1, CST3, FAIM2, CRMP1, ANKRD9, EPB41L5, TPCN1, WSCD2, PLXNA4, VAMP2, RLN1,
TRIM9, MLLT1, ACAP3, RUNX1T1, ID4, BRINP1, PITPNM3, SRRM3, CPLX1, ARHGAP21, XYLT1, DMTN, SPOCK1, ZFYVE28, MTMR1, ZFPM2, DACT1, TNRC6B, MTCL2, LRRC37B, IFFO2, MORC3, TMEM178A, ANKRD34A, LMTK2,
PNMA8A, METTL21C, BARHL2, STX1B, ELAVL4, CCDC38, BICDL1, IGSF8, ABCA9, PPIP5K1, PAXIP1, RAB40C, NKAIN1, CELF3, ZIC1, DCUN1D2, DUSP8, MID1IP1, SS18L1, MEIS1, NRIP3, ELN, SULT4A1, GOLGA7B, CTSF,
VWC2, SCN3A, SFXN5, KCTD2, SRCIN1, CDH7, CHD7, CEP170B, QDPR, MPP7, ADCY1, AMIGO1, CA11, BAALC, CNTN1, ATP8A2, VAT1L, DPYSL4, MCF2L, TCEAL3, SLC24A3, MGAT5B, DCP1A, DLGAP3, RGS11,
SCG3, CADPS2, PFKM, WHRN, KCNK1, IFIT1, RNF44, NCAN, CABLES1, ABLIM1, GRIN2C, STMN2, NBEA, GALNT12, RESP18, CDHR1, ZIC5, CRTAM, MAOB, TLX2, GRIK2, LMTK3, SCRT1, TNFRSF18, CELF2,
STON1, SPOP, RTN4, CERS1, CXXC5, FGF17, TMEM51, PDE4B, PAH, DIRAS1, KLF15, INSIG1, PPP2R2C, DAB1, KCNH2, SALL2, CCNF, ATP1B2, GADD45G, MYCBP2, URAD, SNAP25, CLIP3, DOP1B, DPF3,
MADD, RND2, ACSL6, SNPH, BTBD8, ABCA3, CDIP1, FAM167A, TSPAN5, GDAP1, RAC3, TFR2, SMPD3, SYT11, MT2A, CLEC5A, GRIA2, FXYD2, RASGEF1C, CPEB3, BIN1, CUX1, ACD, PDE1A, FZD7,
EEF1A2, ZDBF2, TMEM130, KBTBD7, PFN2, DPP6, ZNF521, SLC36A1, CELF1, PPP2R2B, GNAO1, SYNGR1, PRR12, GABBR1, ANKRD2, DAB2IP, GATM, SLC22A15, GRM4, CHRNB2, SLX4, NRXN3, NDRG4, SYT7, KIAA0513,
ABHD6, TRIM11, RAB33A, TENM3, SV2A, GALNT5, CTNNA2, GPC1, GPR162, STK32A, NSUN5, FAAP100, LUC7L3, TMEM121B, TCEAL5, RUNDC3A, SPINT2, ATP2B3, ZNF536, SPTBN4, FMNL2, CADPS, H1-2, NYAP1, MRAS,
SLC8A2, PSAT1, MT3, KLHDC9, SUN1, GCOM1, POMGNT2, PIN1, CCDC85C, PODXL2, INSM1, HYDIN, WSCD1, SCN1B, CDK14, PPM1B, CALCA, TOLLIP, RAP1GAP, FMNL1, EZH1, CNTNAP4, GDF10, NOMO1, NREP,
GPRASP1, RIMS1, PCLO, FLYWCH1, SLC8A3, ABCD2, MAPT, SCN4B, LRRC37A2, CSPG5, SYT3, MVD, MYBPC1, GFPT2, CAMK4, FSD1, C1QTNF4, SYBU, BRD1, IFNLR1, NMNAT2, MAP6, TERF2IP, CAPN15, SLC43A2,
CCDC184, MAPK8IP1, KIFC2, SYT12, NSF, ST8SIA3, HPX, NAP1L2, PPP3CA, RB1CC1, ARHGDIG, LINGO3, KCNJ10, PPP3CB, ABTB1, ATG9A, MLC1, RETREG2, ZDHHC11, KCND1, CFAP53, MINAR1, TUFT1, NPTXR, RTN4R,
VSNL1, ZCCHC12, KIF3A, PORCN, EPDR1, ARHGAP44, WNT5A, MZT2A, NFIA, SLC6A17, SLC16A9, PEG10, PRMT7, ZIC4, NOXA1, KCNQ2, GLCCI1, DYNC1I1, CARMIL1, TUBE1, PTCH1, EEIG2, TMEM120B, NSG2, BEGAIN,
CYP26B1, ADD3, MAPK4, SRGAP3, GPM6A, PDZD4, PARD6A, NLGN2, CHI3L1, RNF144A, PPP2R5B, NLGN3, H2AC25, FAM131C, SHISA7, NLGN4X, ANKRD46, GOT1, L1CAM, ATP2B2, KIF1A, FAM110B, NEUROD1, SOWAHA, ENHO,
ADCY2, NT5M, EPHB1, CORO2B, TJP2, ZNF689, FBXO44, PPM1K, DIXDC1, CBLN1, PKIB, SH3GL2, PCP4, NSUN5P2, SORL1, ATP9A, RNF208, RASL10A, DNER, RLN2, BMERB1, NDP, HEATR4, GRIK5, EN2,
TMEM63C, GAD1, CLASP2, CDK5R1, PRUNE2, ACOT4, ROPN1B, LEMD1, ZBTB7A, MT-ND2, UNC80, LGI2, NARS1, MAP6D1, FASN, ARVCF, ZCCHC18, SYT4, EPB41L3, TYRO3, HSPA1B, WBP2, GNB5, JMJD7-PLA2G4B, DPF1,
PER3, TAFA5, ZDHHC21, N4BP3, EPHB6, FAM171A2, GLT1D1, HPCAL4, STAM, SYP, FBXO41, ASTN1, LZTS3, DYNLL2, RPS6KA4, OTUD3, PTPRZ1, GPR137C, GRB7, ANKRD28, PRKACB, PPARGC1B, SEMA7A, PCNX2, MAP3K10,
NAP1L3, CLK4, CAMK2G, CLSTN3, SH2B2, RPS6KA1, SYT13, MAPK9, PHGDH, FAM135B, DAO, IFI44L, CLIP2, DNAJC5, PTGES3L, FOXO4, BDH1, APBA2, RTF1, TIGD3, COX6B2, GPR155, JAKMIP2, OLR1, PPFIA4,
BARHL1, MTO1, SERF1A, ASH1L, LDHD, UCHL1, SPTAN1, ATP1A2, CDH15, MYL7, NPTX1, NR4A3, MAGIX, MAPKBP1, FAM131B, DOCK3, KCNC1, GARNL3, MTCL1, NAPB, BRICD5, MAN1C1, EPB41L4B, ASPNAT, ACVR1B,
RBFOX3, NUDT11, CBFA2T3, CPNE9, GABARAPL1, SPIRE2, NUDT10, ATP1A1, DAAM1, TFAP2E, PKD1, MACIR, PLXNA3, SLC1A3, RHBDL1, PSD2, B4GALT6, SYTL1, ELOVL4, TLN2, PIGZ, PLCB4, MICU1, KCNMB2, FBXW7,
MT1X, NLGN4Y, ZDHHC11B, ASIC1, CDKN2D, MRAP2, KIF5A, DBI, AFMID, JARID2, CMTR1, ZP2, CTNNBIP1, ADORA1, NOMO3, MGAT3, ST6GAL2, FBXO31, GMPR, CALM3, SNURF, SPP1, OXCT1, RGMA, KCNT1,
SMG1, TUBB2B, COL8A2, RIMS4, MAGEE1, RTN1, PLCH2, BOP1, CPNE6, IGF2BP2, CARMIL3, NPFFR1, CYRIB, SIPA1L3, PLCXD2, RNF17, CHD5, LPCAT4, STUM, FAM241B, ZSWIM5, ARRB2, RIMKLA, LCN15, CACNG7,
NGB, RAB3A, PTDSS2, KREMEN1, CBX7, NHERF1, TTBK1, SPINT1, MTSS2, ATP1B1, GAP43, MAP3K4, AQP3, DOC2A, AKAP6, UBE2QL1, EOMES, NCS1, MPP3, TMCC2, KCNJ18, RAB37, LSAMP, CNTNAP1, SEMA3G,
STON1-GTF2A1L, MACROD1, BTBD17, USP2, KIF1B, P2RX4, HOOK1, RAB6B, WFDC1, GALNT9, AJM1, RTL5, BEX1, RNF122, ALS2, NAPA, GPM6B, NRXN1, PHACTR3, DUSP9, KIF5C, TLL1, TSPYL6, H1-0, SFI1,
PCBP3, RNF146, KDM4C, ARHGEF10L, DIP2B, LRRC20, GRIK3, SLC6A12, TAOK3, KCNG1, IFIT1B, CNNM4, STXBP1, TTC7B, CELF4, UNC13A, PLXNC1, CGN, OSBPL11, MCU, GPR158, LRP3, GRINA, GRAMD1B, CNTN4,
MICU3, FAM81B, TNNC1, INA, ASIC3, FN3K, AVPI1, MRGPRF, ATCAY, DHRS13, CHST8, ST3GAL5, SYNE1, SREBF2, GALNT17, OBSCN, CPEB4, RBSN, FAAH, MDGA1, RAB26, OSBPL6, INPP4A, KNDC1, MX2,
KASH5, SPEG, PANX2, SELL, CKB, MAP1LC3A, CLSTN1, SRRM4, ANKRD35, RET, BACH2, SAMD14, ADGRL1, ASGR1, FXYD1, SV2B, PAK1, SCRN1, MYZAP, PRKCB, TCEAL7, B4GALNT4, MEGF9, SLC22A17, KCNJ9,
NTNG1, SLC45A1, FAT2, ADAM22, XKR7, CAMK2B, AHCYL1, LGI1, CCDC88B, POLR2M, CLUH, SLC10A7, MYT1, HPS4, NKAIN4, PDXP, NUAK2, MAB21L1, AQP7B, CFAP298, WNT3, APLP2, ITPR1, FIBIN, PCSK2,
CIT, BMPER, POU2F1, ACOT2, PGBD5, R3HDM1, FAM181B, SFXN1, DHCR24, ABCC5, CC2D1A, CBLN3, ADAM11, DUSP26, CCDC136, CACNA1I, TNR, GLCE, TBC1D25, ECHDC2, LRFN4, REEP1, ACVR2B, PNMA1, LRRC37A,
CHGB, RIDA, RNF41, TMEM145, SHISA4, KCND3, NRG2, WIPF3, KCNK3, ATL1, FAM234B, PHYHIP, TLX3, PISD, NPPB, NXPH3, EHD1, KLHL3, PTGES2, MAP3K9, IGLON5, MAPRE3, HR, PRRT4, PDE4DIP,
CACNA1A, RADIL, CAPRIN2, RGMB, BDNF, MT-CO1, FBXL6, LIN7C, NALCN, CACNA1B
